# 19249085-Table1

Organism: Homo sapiens
Source: Harmonizome dataset GeneSigDB Published Gene Signatures
Set type: PubMedID
Association: gene-PubMedID associations by PubMedID of publication reporting gene signature
Measurement: association by data aggregation

Genes (18):
SCIN, ZBTB16, PIGR, CCL8, CLCA3P, ARG1, MUC5AC, FCGR2B, GATM, CCL11, CHIA, FCGBP, MMP12, C1QA, ITGAX, RETNLB, FBP1, NR2F6

Study: PMID:19249085
Link: http://genesigdb.org/genesigdb/signaturedetail.jsp?signatureId=19249085-Table1
